Organism: Xenopus laevis
Source: Gene Ontology annotations
Aspect: biological process
Evidence codes: IEA electronic annotation; ISS sequence or structural similarity

Genes annotated directly (1):
- vamp2.L (vesicle associated membrane protein 2 L homeolog): acts upstream of or within, ISS

Genes annotated directly: acts upstream of or within, IEA (4):
- cadps.L (Ca2+ dependent secretion activator L homeolog)
- cadps.S (Ca2+ dependent secretion activator S homeolog)
- cadps2.L (Ca++-dependent secretion activator 2 L homeolog)
- cadps2.S (Ca++-dependent secretion activator 2 S homeolog)

GO term: synaptic vesicle exocytosis
Fusion of intracellular membrane-bounded vesicles with the pre-synaptic membrane of the neuronal cell resulting in release of neurotransmitter into the synaptic cleft.
Identifier: GO:0016079
Parent terms: is a regulated exocytosis; is a establishment of localization in cell; is a vesicle-mediated transport in synapse; is a signal release from synapse; part of neurotransmitter secretion; part of synaptic vesicle cycle
